response to virus
Dictyostelium discoideum, Gene Ontology annotations

Any process that results in a change in state or activity of a cell or an organism (in terms of movement, secretion, enzyme production, gene expression, etc.) as a result of a stimulus from a virus.

Identifier: GO:0009615
Synonyms: response to viruses
Parent terms: is a response to other organism
Aspect: biological process
Evidence codes: ISS sequence or structural similarity

Genes annotated directly (1):
- rmp (RNA polymerase II subunit 5-mediating protein): involved in, ISS
